# nuclear envelope organization

Organism: Sus scrofa
Source: Gene Ontology annotations
Aspect: biological process
Evidence codes: IBA biological aspect of ancestor; IEA electronic annotation; ISS sequence or structural similarity

A process that is carried out at the cellular level which results in the assembly, arrangement of constituent parts, or disassembly of the nuclear envelope.

Genes annotated directly (4):
- LMNB1 (lamin B1): involved in, IBA; IEA
- DMPK (DM1 protein kinase): involved in, IBA; IEA
- DES (desmin): involved in, ISS; IEA
- LMNA (lamin A/C): involved in, ISS; IBA

Genes annotated directly: involved in, IEA (6):
CTDNEP1 LEMD2 NUP93 REEP3 REEP4 TMEM170A

Further genes annotated to more specific terms (20):
- CHMP5 (charged multivesicular body protein 5)
- CHMP4B (charged multivesicular body protein 4B)
- CDK1 (cyclin dependent kinase 1)
- CHMP6 (charged multivesicular body protein 6)
- BANF1 (barrier to autointegration nuclear assembly factor 1)
- CHMP2B (charged multivesicular body protein 2B)
- ANKLE2 (ankyrin repeat and LEM domain containing 2)
- CHMP4A (charged multivesicular body protein 4A)
- PADI4 (peptidyl arginine deiminase 4)
- TARDBP (TAR DNA binding protein)
- CHMP2A (charged multivesicular body protein 2A)
- EMD (emerin)
- CHMP1A (charged multivesicular body protein 1A)
- NEMP1 (nuclear envelope integral membrane protein 1)
- TOR1AIP1 (torsin 1A interacting protein 1)
- TOR1B (torsin family 1 member B)
- AKAP8L (A-kinase anchoring protein 8 like)
- SPAST (spastin)
- TMEM43 (transmembrane protein 43)
- DCTN1 (dynactin subunit 1)

Identifier: GO:0006998
Synonyms: nuclear envelope organisation
Parent terms: is a membrane organization; part of nucleus organization; part of endomembrane system organization
Child terms with annotated genes: nuclear membrane organization (23)
